# bombesin receptor signaling pathway (GO:0031989)

Organism: Mus musculus
Source: miEAA, GO Annotations indirect mature

microRNAs (2):
- mmu-miR-335-3p
- mmu-miR-692
